Peters anomaly
Xenopus laevis, Alliance of Genome Resources disease annotations

A corneal disease characterized by a central corneal leukoma and absence of the posterior corneal stroma and Descemet membrane that has material basis in mutation in the PAX6 gene on chromosome 11p13, the PITX2 gene on chromosome 4q25, the CYP1B1 gene on chromosome 2p22.2, or the FOXC1 gene on chromosome 6p25.3.

Identifier: DOID:0060673
Parent terms: is a anterior segment dysgenesis 5; is a Corneal Opacity
Child terms with annotated genes: Peters plus syndrome (2)
Evidence codes: IEA electronic annotation

Associated genes (2):
- cyp1b1.L (cytochrome P450 family 1 subfamily B member 1 L homeolog): implicated via orthology, IEA based on CYP1B1 (Hsa)
- cyp1b1.S (cytochrome P450 family 1 subfamily B member 1 S homeolog): implicated via orthology, IEA based on CYP1B1 (Hsa)

Further genes annotated to more specific terms (2):
- b3glct.L (beta 3-glucosyltransferase L homeolog)
- b3glct.S (beta 3-glucosyltransferase S homeolog)
